cellular hyperosmotic salinity response (GO:0071475)
Caenorhabditis elegans, WormEnrichr library Coexpression Predicted GO Biological Process 2018

Set type: genes predicted for the term from their co-expression with genes already linked to it

Genes (200):
unc-52, sca-1, vps-11, atx-2, toe-1, tftc-1, lem-2, let-363, let-711, dys-1, W07E11.1, scc-2, zfp-1, unc-89, ints-1, frm-1, unc-33, Y92H12BL.1, uso-1, iars-1, daf-2, snf-6, epi-1, trpp-8, epg-5,
zyg-9, lin-13, gck-4, pezo-1, tat-5, sqd-1, cand-1, pole-1, chc-1, rpm-1, let-805, tol-1, mac-1, daf-8, phkb-1, rrf-3, srpa-72, taf-6.2, F46F11.1, R06F6.8, phm-2, sam-10, ubr-1, him-4, spc-1,
pifk-1A, pqn-80, rha-2, sdc-3, scc-3, atm-1, vps-13D, lam-2, npp-6, tln-1, unc-34, tsg-101, hpo-29, cmtr-1, sax-7, lrp-2, vps-18, nhl-2, ama-1, rsks-1, atg-9, atl-1, nsun-2, sec-16A.1, afd-1,
pod-2, sel-2, rde-12, sma-1, eel-1, par-4, zyg-8, copa-1, lin-59, wve-1, F55F10.1, tank-1, ego-2, pac-1, sec-16A.2, rme-8, npp-21, unc-68, cpsf-1, agl-1, hpo-11, gon-1, hmr-1, tub-2, let-765,
tbc-17, copb-2, smg-2, blmp-1, ttc-7, par-1, dhc-1, lin-38, osm-3, tat-3, znfx-1, rga-4, dhhc-8, vps-50, let-526, rin-1, mca-3, egl-45, cbp-1, zoo-1, npp-3, prp-8, sup-37, Y61A9LA.10, ten-1,
Y59C2A.2, pigw-1, set-26, fln-1, xrn-1, agef-1, ssl-1, sos-1, mrck-1, hgap-2, sqv-6, lin-36, tra-1, jac-1, trr-1, vps-15, unc-22, Y54E2A.4, lpd-3, gap-3, smg-1, tbc-14, lars-1, smgl-1, cls-2,
set-16, lrp-1, vab-10, ears-1, snrp-200, unc-16, gon-2, hecd-1, Y45F10D.7, arid-1, K02F3.2, phka-1, wars-1, Y56A3A.2, ced-1, emb-9, vars-1, rle-1, alkb-8, eat-17, apc-17, lrk-1, unc-70, cogc-1, anc-1,
pad-1, F10G7.10, mig-6, rbc-1, mel-28, dig-1, sma-9, plx-1, top-3B, psme-4, xpd-1, depd-5, epg-3, gbf-1, sfa-1, unc-116, sumv-2, unc-82, unc-44, gcn-1, nol-6, ubr-5, unc-73, laf-1, Y54E10A.11
